Organism: Gallus gallus
Source: Gene Ontology annotations
Aspect: molecular function
Evidence codes: IBA biological aspect of ancestor; IEA electronic annotation

Genes annotated directly (2):
- NCBP1 (nuclear cap binding protein subunit 1): enables, IEA; IBA
- NCBP3 (nuclear cap binding subunit 3): enables, IBA

Genes annotated directly: enables, IEA (4):
LARP1, LARP1B, LOC422214, NCBP2

Further genes annotated to more specific terms (7):
AGO2, DCPS, EIF3D, EIF4E1B, EIF4E2, EIF4E3, GEMIN5

GO term: RNA cap binding
Binding to a 7-methylguanosine (m7G) group or derivative located at the 5' end of an RNA molecule.
Identifier: GO:0000339
Parent terms: is a RNA binding
Child terms with annotated genes: RNA 7-methylguanosine cap binding (9); mRNA cap binding (3)
